SNF2 (SWI/SNF catalytic subunit SNF2)
Saccharomyces cerevisiae, TFLink, small-scale evidence

Targets (1):
- SER3 (phosphoglycerate dehydrogenase SER3): chromatin immunoprecipitation assay,northern blot [GTRD,Yeastract]; PMID 24170807, 27924024, 16291644
